ventral lateral mesoderm
Danio rerio, Alliance of Genome Resources curated wild-type expression

Identifier: ZFA:0001201
Parent terms: is a mesoderm; part of ventral mesoderm
Aspect: zebrafish anatomy

Genes expressed here (5):
- gata1a (GATA binding protein 1a): (Segmentation:10-13 somites, RNA in situ) PMID:23416069
- lmo2 (LIM domain only 2 (rhombotin-like 1)): (Segmentation:5-9 somites, RNA in situ) PMID:24829209
- tal1 (T-cell acute lymphocytic leukemia 1): (Segmentation:5-9 somites, RNA in situ) PMID:24829209
- osr1 (odd-skipped related transcription factor 1): (Segmentation:14-19 somites, RNA in situ) PMID:18787069; (Segmentation:10-13 somites, RNA in situ) PMID:18787069; 2 more
- blf (bloody fingers): (Segmentation:14-19 somites, RNA in situ) PMID:15890328; (Segmentation:10-13 somites, RNA in situ) PMID:15890328
